CHRNB1
Homo sapiens, miEAA, miRTarBase mature

microRNAs (23):
- hsa-miR-1182
- hsa-miR-1228-3p
- hsa-miR-1303
- hsa-miR-1304-3p
- hsa-miR-3149
- hsa-miR-3663-5p
- hsa-miR-4423-5p
- hsa-miR-4524a-3p
- hsa-miR-4524b-3p
- hsa-miR-4701-5p
- hsa-miR-4735-5p
- hsa-miR-4775
- hsa-miR-4781-3p
- hsa-miR-4794
- hsa-miR-590-3p
- hsa-miR-6131
- hsa-miR-6501-5p
- hsa-miR-664a-5p
- hsa-miR-6765-3p
- hsa-miR-6843-3p
- hsa-miR-6848-3p
- hsa-miR-744-3p
- hsa-miR-98-5p
